STK11 human kinase ARCHS4 coexpression
Homo sapiens, Enrichr library ARCHS4 Kinases Coexp

Set type: genes whose expression correlates most with the named gene across public RNA-seq samples
Resource: http://amp.pharm.mssm.edu/archs4

Genes (299):
ABCA7, ABHD17A, ACIN1, AGPAT3, AKAP8L, AKT1, AKT1S1, AKT2, ANAPC2, ANK1, ANKRD9, AP1B1, AP2A1, APH1A, ARAP1, ARFGAP1, ARHGDIA, ARHGEF1, ARHGEF18, ARHGEF2, ARRDC2, ATAD3A, ATG2A, ATP13A1, ATXN2L,
ATXN7L3, AXIN1, BAG6, BAX, BCL2L1, BLVRB, BSG, BTBD2, CAPN15, CARM1, CCAR2, CDC34, CENPB, CHERP, CHMP4B, CIC, CLASRP, CLCN7, CLUH, CNOT3, CPSF1, CPTP, CSK, CSNK1D, CSNK1G2,
CTB-50L17.10, CTDNEP1, CTDSP1, DAZAP1, DCAF15, DDX54, DENND4B, DGKQ, DGKZ, DHX38, DLST, DNM2, DUS1L, DVL1, E2F4, EDC4, EEF2, EHBP1L1, EIF3G, EML3, ENGASE, EPB42, EPN1, ERF, ESRRA,
FAM193B, FAM53B, FASTK, FBRS, FBRSL1, FBXL19, FBXW5, FKBP8, FLII, FOXO4, FURIN, FZR1, GAK, GATAD2A, GCN1, GIGYF1, GLYR1, GNAI2, GNB2, GRINA, GRK2, GRK6, GSK3A, GTPBP2, GTPBP6,
H1-10, HDAC10, HDGF, HIRA, HNRNPL, HNRNPUL1, ILRUN, IMPDH1, INO80E, INPPL1, INTS1, IRAK1, IRF2BP1, KDM5C, KHNYN, KHSRP, KIAA2013, KLF13, KLF16, KLHL17, KMT2B, LDB1, LEMD2, LENG8, LMF2,
LMNB2, LRCH4, LRP10, LRP3, MAN2A2, MAN2C1, MAP2K2, MAP2K7, MAP3K11, MAP7D1, MAPK8IP3, MAPKAPK2, MAZ, MBD3, MBD6, MCM3AP, MED15, MED25, MGAT4B, MID1IP1, MIGA2, MINK1, MKNK2, MLLT6, MOGS,
MTA1, MTA2, MXD4, MYO9B, NACC1, NADK, NATD1, NBEAL2, NDOR1, NELFB, NEURL4, NOP53, NOP9, NUCB1, OGFR, OSBP2, PBX2, PCNX3, PFKL, PGAP6, PIEZO1, PIGQ, PITPNM1, PKD1P1, PKN1,
PLEKHM2, PNPLA6, POLG, POLRMT, PPP1R12C, PPP1R9B, PPP6R1, PPP6R2, PRKACA, PRKCSH, PRPF19, PRR12, PRRC2A, PSMD3, PTBP1, PTPA, PTPN23, R3HDM4, RAB35, RABL6, RANBP10, RAVER1, RBM38, REPIN1, REXO1,
RFNG, RHOT2, RNF187, RNF31, RNF40, RNF44, RNPEPL1, RP11-1212A22.1, RP11-958N24.1, RPS6KA4, RUSF1, RXRA, SART1, SBF1, SBNO2, SCAF1, SCRIB, SCYL1, SDF4, SENP3, SEPTIN9, SETD1A, SF1, SF3A2, SH2B1,
SH3BP1, SH3BP5L, SH3GLB2, SKI, SLC25A39, SLC2A4RG, SLC4A2, SMARCD2, SMG5, SNRNP70, SPTB, SRF, SRRM2, SRRT, STK40, STRN4, SUN2, SUPT6H, SYMPK, SZRD1, TAOK2, TBC1D10B, TCF3, TELO2, TEPSIN,
TGFB1, TLE5, TLN1, TMEM250, TMEM63B, TMUB1, TNK2, TRABD, TRAF7, TRAPPC14, TRIM10, TRIM28, TSC22D4, TSPAN17, TSPO2, TUBGCP6, TYK2, U2AF2, UBAC1, UBALD1, UBALD2, UBE2M, UBTF, UBXN6, ULK1,
UPF1, USF2, USP19, VARS1, VPS51, WDR81, WDTC1, XAB2, XPO7, ZBTB7B, ZC3H7B, ZDHHC8, ZFAND3, ZMIZ2, ZNF282, ZNF316, ZNF512B, ZNF598, ZNF646, ZNF768, ZNF777, ZNF787, ZNF865, ZSWIM8
